Gene set: MDAMB435S SKIN
Species: Homo sapiens
Database: Enrichr library Cancer Cell Line Encyclopedia
Set type: genes highly expressed in a cancer cell line relative to other lines
Resource: https://portals.broadinstitute.org/ccle/home

Genes (111):
- ACP5 (acid phosphatase 5, tartrate resistant)
- AKNAD1 (AKNA domain containing 1)
- ANAPC13 (anaphase promoting complex subunit 13)
- ANO3 (anoctamin 3)
- APOBEC3F (apolipoprotein B mRNA editing enzyme catalytic subunit 3F)
- ART3 (ADP-ribosyltransferase 3 (inactive))
- ASPA (aspartoacylase)
- B3GALT2 (beta-1,3-galactosyltransferase 2)
- BFSP1 (beaded filament structural protein 1)
- BMX (BMX non-receptor tyrosine kinase)
- C16orf95 (chromosome 16 open reading frame 95)
- C22orf46P (chromosome 22 open reading frame 46, pseudogene)
- CATSPERE (catsper channel auxiliary subunit epsilon)
- CCDC140 (CCDC140 long non-coding RNA)
- CDH19 (cadherin 19)
- CEP63 (centrosomal protein 63)
- CLDND2 (claudin domain containing 2)
- COX5B (cytochrome c oxidase subunit 5B)
- CTAG2 (cancer/testis antigen 2)
- FABP7 (fatty acid binding protein 7)
- FAM133A (family with sequence similarity 133 member A)
- FAM167B (family with sequence similarity 167 member B)
- FLJ37201 (tigger transposable element derived 2 pseudogene)
- FOXR2 (forkhead box R2)
- GAL3ST4 (galactose-3-O-sulfotransferase 4)
- GNAS-AS1 (GNAS antisense RNA 1)
- GPANK1 (G-patch domain and ankyrin repeats 1)
- H2AP (H2A.P histone)
- HAR1A (highly accelerated region 1A)
- HCG27 (HLA complex group 27)
- HLA-DQA1 (major histocompatibility complex, class II, DQ alpha 1)
- HPS5 (HPS5 biogenesis of lysosomal organelles complex 2 subunit 2)
- IL1RAPL1 (interleukin 1 receptor accessory protein like 1)
- INPP5F (inositol polyphosphate-5-phosphatase F)
- IQSEC2 (IQ motif and Sec7 domain ArfGEF 2)
- KCNQ1OT1 (KCNQ1 opposite strand/antisense transcript 1)
- KIF6 (kinesin family member 6)
- KLRC3 (killer cell lectin like receptor C3)
- LINC00189 (long independently transcribed non-coding RNA 189)
- LINC00326 (long independently transcribed non-coding RNA 326)
- LINC00327 (long independently transcribed non-coding RNA 327)
- LINC02915 (long independently transcribed non-coding RNA 2915)
- LOC100127888
- LOC100127891
- LOC100128640
- LOC100129196
- LOC100129726
- LOC100130428
- LOC100134259
- LOC100271722
- LOC100287177
- LOC100303728
- LOC100505498 (uncharacterized LOC100505498)
- LOC100505601
- LOC100505676
- LOC100506057
- LOC100506059
- LOC100506267
- LOC100506289
- LOC100506368
- LOC100506409
- LOC100506457
- LOC100507194
- LOC100507321
- LOC100507547 (uncharacterized LOC100507547)
- LOC100507567
- LOC255512
- LOC340037
- LOC401052
- LOC440028
- LOC641467
- LOC731223
- MAGEC2 (MAGE family member C2)
- MIMS1 (mitochondrial inner membrane structural 1)
- MMP12 (matrix metallopeptidase 12)
- MMP3 (matrix metallopeptidase 3)
- MOG (myelin oligodendrocyte glycoprotein)
- MPP4 (MAGUK p55 scaffold protein 4)
- MRPS22 (mitochondrial ribosomal protein S22)
- MUC15 (mucin 15, cell surface associated)
- NDUFAF7 (NADH:ubiquinone oxidoreductase complex assembly factor 7)
- NR0B1 (nuclear receptor subfamily 0 group B member 1)
- OLIG1 (oligodendrocyte transcription factor 1)
- PART1 (prostate androgen-regulated transcript 1)
- PAX3 (paired box 3)
- PCDHB9 (protocadherin beta 9)
- PLEKHS1 (pleckstrin homology domain containing S1)
- PLP1 (proteolipid protein 1)
- POPDC1-AS1 (POPDC1 antisense RNA 1)
- PRSS33 (serine protease 33)
- RNMT (RNA guanine-7 methyltransferase)
- ROPN1 (rhophilin associated tail protein 1)
- ROPN1L (rhophilin associated tail protein 1 like)
- RSPH9 (radial spoke head component 9)
- RXRG (retinoid X receptor gamma)
- S100B (S100 calcium binding protein B)
- SCRG1 (stimulator of chondrogenesis 1)
- SH3TC2 (SH3 domain and tetratricopeptide repeats 2)
- SHROOM4 (shroom family member 4)
- SIRPD (signal regulatory protein delta)
- SLC24A1 (solute carrier family 24 member 1)
- SLC35F1 (solute carrier family 35 member F1)
- SLC67A1-AS (SLC67A1 antisense RNA)
- SNED1 (sushi, nidogen and EGF like domains 1)
- SSUH2 (ssu-2 homolog)
- ST20-AS1 (ST20 antisense RNA 1)
- SYTL5 (synaptotagmin like 5)
- TBC1D23 (TBC1 domain family member 23)
- TIMMDC1 (translocase of inner mitochondrial membrane domain containing 1)
- TMEM67 (transmembrane protein 67)
- UQCC4 (ubiquinol-cytochrome c reductase complex assembly factor 4)
